Organism: Homo sapiens
Source: Enrichr library DisGeNET
Set type: genes associated with a disease
Resource: https://www.disgenet.org

Genes (57):
- ABCC6 (ATP binding cassette subfamily C member 6)
- ALDH18A1 (aldehyde dehydrogenase 18 family member A1)
- AMD1 (adenosylmethionine decarboxylase 1)
- AMD1P2 (adenosylmethionine decarboxylase 1 pseudogene 2)
- ANOS1 (anosmin 1)
- ATP6AP1 (ATPase H+ transporting accessory protein 1)
- ATP6V0A2 (ATPase H+ transporting V0 subunit a2)
- ATP6V0D2 (ATPase H+ transporting V0 subunit d2)
- ATP6V1E1 (ATPase H+ transporting V1 subunit E1)
- ATP7A (ATPase copper transporting alpha)
- B3GALT6 (beta-1,3-galactosyltransferase 6)
- B3GAT3 (beta-1,3-glucuronyltransferase 3)
- B4GALT7 (beta-1,4-galactosyltransferase 7)
- CAT (catalase)
- CD96 (CD96 molecule)
- CHST3 (carbohydrate sulfotransferase 3)
- COL3A1 (collagen type III alpha 1 chain)
- COL5A1 (collagen type V alpha 1 chain)
- CTSS (cathepsin S)
- EFEMP2 (EGF-like fibulin extracellular matrix protein 2)
- EGF (epidermal growth factor)
- ELN (elastin)
- EZH2 (enhancer of zeste 2 polycomb repressive complex 2 subunit)
- FAM120AOS (family with sequence similarity 120 member A opposite strand)
- FBLN5 (fibulin 5)
- FBN1 (fibrillin 1)
- FOS (Fos proto-oncogene, AP-1 transcription factor subunit)
- GGCX (gamma-glutamyl carboxylase)
- GORAB (golgin, RAB6 interacting)
- GSN (gelsolin)
- IFT43 (intraflagellar transport 43)
- KMT2D (lysine methyltransferase 2D)
- LOX (lysyl oxidase)
- LOXL1 (lysyl oxidase like 1)
- LTBP4 (latent transforming growth factor beta binding protein 4)
- MEGF8 (multiple EGF like domains 8)
- MKKS (MKKS centrosomal shuttling protein)
- MLXIPL (MLX interacting protein like)
- MMP1 (matrix metallopeptidase 1)
- MMP12 (matrix metallopeptidase 12)
- MMP14 (matrix metallopeptidase 14)
- MMP2 (matrix metallopeptidase 2)
- MMP3 (matrix metallopeptidase 3)
- MMP9 (matrix metallopeptidase 9)
- MMRN1 (multimerin 1)
- NBAS (NBAS subunit of NRZ tethering complex)
- OSMR (oncostatin M receptor)
- PTDSS1 (phosphatidylserine synthase 1)
- PYCR1 (pyrroline-5-carboxylate reductase 1)
- RIN2 (Ras and Rab interactor 2)
- RPS6KA3 (ribosomal protein S6 kinase A3)
- SERPINA1 (serpin family A member 1)
- SLC2A10 (solute carrier family 2 member 10)
- SLC7A7 (solute carrier family 7 member 7)
- SLURP1 (secreted LY6/PLAUR domain containing 1)
- SRD5A3 (steroid 5 alpha-reductase 3)
- WDR19 (WD repeat domain 19)

Gene list: Cutis Laxa
